autosomal recessive spinocerebellar ataxia 18
Homo sapiens, Rat Genome Database disease ontology annotations

An autosomal recessive cerebellar ataxia that is characterized by delayed psychomotor development, severely impaired gait due to cerebellar ataxia, ocular movement abnormalities, and intellectual disability and that has material basis in homozygous mutation in the GRID2 gene on chromosome 4q22.

Identifier: DOID:0080042
Synonyms: SCAR18
Parent terms: is a autosomal recessive cerebellar ataxia
Evidence codes: IAGP association of genotype and phenotype; ISS sequence or structural similarity

Genes annotated directly (1):
- GRID2 (glutamate ionotropic receptor delta type subunit 2): IAGP from ClinVar; IAGP from OMIM; IAGP from ClinVar PMID:23611888; 2 more
